Set: PMC9980149-media-17.xlsx-Supp Table 12 Bulk Seq CTH KD I-SUPPLEMENTARY TABLE 12 Bulk RNA-seq Results Of Invasive Fractions From GBM43 CTH Knockdwn Vs GBM43 Control Cells Invading 3D Hydrogels AR
Species: Homo sapiens
Database: Enrichr library Rummagene transcription factors
Study: PMC9980149
Set type: gene sets mined from supplementary tables of open-access papers
Resource: https://rummagene.com/

Genes (1075):
PMF1-BGLAP, NTAQ1, CFAP69, PLXNA4, EFNB2, LSM4, B4GALNT1, COMMD10, ZNG1F, DRD4, ANKFY1, CGB1, ZNF8, RABGGTB, SMOC1, FABP4, IER5L, NFKBIB, CHCHD2P9, EFCAB3, CHCHD2, KCNAB2, UBN2, ANTKMT, SYNGR1,
TYRO3, TEDC1, TOMM5, TUBA8, DGKE, GADD45GIP1, TUT7, ORAI2, SPC24, FBXO15, WDR13, HMGA2, KANK2, TMEM256, WDR27, CCDC34, USPL1, CAVIN2, GPSM1, AMY2A, MANSC4, RPL9, RPS12, PSMB6, B3GALT6,
BST1, STK32B, CIB1, MZT2B, RBM42, NCAM1, ZRANB2, CGB3, PIP5K1C, MYSM1, TSPAN17, CCDC85B, RHOC, ZWINT, JUN, KLF2, ZNF585B, ZFC3H1, TP53I13, PIN1, R3HCC1, DNASE1L1, CENPB, PPP1R18, IARS1,
HROB, SMIM11, TOMM40, RANBP1, DNPH1, ADAP2, SMPD1, ID3, PABPC1L, ZNG1E, RFX8, MAP2K2, RICTOR, JUND, GRIP2, KLC2, PYCR1, FPR3, CHAC1, SUMO2, TRIOBP, ITPR1, PPP1R12C, FXN, EFHC1,
FRG2, IZUMO4, TTC3, MEOX1, MMP15, YJU2, PLXNA2, HLTF, LIN37, HEPH, CSAD, CLTRN, N4BP2L2, HECW2, ARL2BP, MAPK8IP3, BCL2L1, RPS15A, RNPC3, GPATCH2L, RAET1E, TMEM250, RHBDL3, COMMD1, RPUSD1,
TADA3, MRPL34, PKLR, RGS4, DCXR, RPS6KA4, CRIP2, CAMK1, SRR, XBP1, MAEL, TRMT11, CYP2E1, RALY, FAM227A, IRF2BPL, SPRYD3, BAIAP2, PDXP, NUDT22, SNPH, PPIB, TAS2R45, SLC25A40, CELF3,
WNT4, AKR7A3, WDR19, IQCJ, ATOH8, NPTXR, STK11, TAS2R46, CDC34, TYMS, APBA3, AQR, PTGR2, NOG, EIF4A1, TMTC4, CCDC3, ESRRA, CDC16, APLN, CORO1B, TIMM8B, TCEAL3, DUT, ABL1,
PPP2R1B, FADD, U2AF1, CENPO, TWF2, PSMC3, CYREN, AKT1S1, ADAT2, TECR, IRS1, NTHL1, SPG7, ITGA3, POLR2J2, TCEAL5, NDUFA3, SSNA1, CAVIN1, EEF1AKMT4, P4HB, SYNJ1, ISX, TAS2R30, SACS,
ZFAND2B, SPP1, TRIR, RTL6, TDO2, EHD1, SEC31B, FAM156B, POLD2, TIGD5, NFRKB, RBPMS2, RAC3, SLITRK5, ARPC4, PPP6R1, PPP1R35, BCAR3, SAP30, MMP3, TMEM25, EFHD2, MKLN1, POLI, PITPNM1,
YIPF2, CEACAM19, TAS2R43, TAF1, UBE2S, HNRNPUL1, ASL, AASDH, CDCA5, ZC3H12B, PDE10A, NPAT, EVA1B, STRADA, FOXF2, S100A4, RNF26, SLC37A4, HS6ST1, CDCA7, FRG2C, MYRIP, UVSSA, TAGLN, NECTIN1,
F8A3, GDAP2, CLU, NFE2L1, SH3YL1, FGF14, TSR3, NXPH2, NACC2, PNISR, UPP1, DLX5, CYB5A, NUDT1, EPHB2, CATSPERH, TMEM184B, ATOX1, TXLNB, ZNF775, RNF167, TUBA1A, CDC42EP1, SLC13A4, CYC1,
CNKSR1, MGAT2, FXYD5, AKAP12, SLC38A12, SCARA3, RPS21, ZNF768, QSOX1, MARVELD1, PSMD3, METRN, DOHH, EPHX1, TRPV3, ARL2, TAS2R19, MRPL37, CXCR4, DPM3, ANKRD9, CDKN2D, LSM2, ZNG1B, RPL8,
CDCA4, DDRGK1, KLHL31, CHST11, GPR137, NUDT6, HNRNPA0, SLC16A14, ZKSCAN8, RARRES1, SZRD1, NXF1, PNPLA6, DENND2A, ERMARD, BMP4, MEGF11, RBMX2, RUFY3, INHBE, RPL36A, PLCL1, YTHDC2, CHST1, PAPPA2,
BLTP1, CSNK1G2, BTAF1, SUPT20H, STUB1, ENTPD4, CACHD1, EIF3C, BAD, NKTR, FZD1, DEF8, LRP3, BLOC1S1, PLCG2, LENG8, WTIP, SGTA, SLC25A10, GRIN3A, LRRC37B, CD151, ANPEP, SMN2, SMAD7,
SHPRH, CCDC28B, TNC, AMOTL2, BIRC6, DTX4, TEX52, STOML1, PARP14, SNX33, PINK1, CEND1, SRRM2, CCDC110, RGS17, EMC6, OSR2, ST3GAL4, DNAJB2, POU3F1, PBXIP1, SLC22A5, NRGN, SWT1, XYLT1,
BCL2, POLE4, COX5A, ZNF414, CALHM1, ATAD2B, LAMB3, ALYREF, FBXW10B, TPP2, MTCH1, PLEKHO1, SERTAD1, ANGPTL7, EPOP, POLR3GL, RAPGEFL1, UBR4, RPP25L, SIVA1, PLAU, FURIN, ZMAT1, HDGFL2, CD63,
DENND4C, LRRC37A2, SAC3D1, DUSP4, TAS2R33, DDX17, LLGL1, PKN1, SERINC2, ZBTB37, FIS1, ENKUR, TPPP, DYNC2I2, CCDC17, FNBP4, EML4, ATG101, B4GAT1, FBXW10, FAM222A, MBTD1, ARHGEF40, COL4A6, RPL17,
LYST, IL17RC, MEX3D, JMJD7, TIMM17B, CCDC191, TBCB, ADGRF5, CCDC57, DGCR6, ACCS, RSRP1, PIGC, PRCD, SLC15A1, PHETA1, TCF19, GPX1, SFTPD, MXD3, MFSD12, ZNG1C, MANEAL, DLG3, S100A6,
CACNB2, PTMA, COL13A1, S1PR4, ABCA1, WDR35, ABHD12, NFKBIZ, SRSF5, PTPA, SRSF11, HCRTR2, MYH7B, TMEM147, USP5, IRF2BP1, TM4SF1, RPS29, PDRG1, TMEM160, MPDU1, SAPCD2, GNA11, HOXC6, ALKBH5,
SAMD3, FOSL2, USP45, POLG2, PPP1R9B, ASF1B, NUDT11, TBC1D10B, SZT2, MTCL1, TUBB2A, TAS2R36, CGB5, CADPS2, SEMA7A, ACP4, KANSL1L, ECHDC2, OGT, KIF7, SMN1, TUBA1B, ABCC5, DPY19L3, LMF2,
PRPF39, PRDX5, NFAT5, LYPLA2, SCUBE3, NELFB, EIF5AL1, RECQL4, TOR4A, MESP1, KCTD1, MAFF, ROGDI, GAPVD1, KCNK7, RPAIN, F8A2, DICER1, ATR, PLXNA3, TCF3, FAM174A, DVL1P1, PQBP1, APRT,
CLTB, TPTE2, VOPP1, RBM26, RNPEPL1, TUT4, ATXN7L3, H2BC18, GPC1, ZBTB42, FZD8, ATG2B, LRP10, BOP1, CFAP410, SLC27A4, PIN4, STC2, BACE1, PIGR, ZBTB7A, SEMA6B, PGF, PFDN5, TRDMT1,
RAD17, BCL2L12, DGKZ, SFTPB, TAS2R50, LUC7L3, SCART1, ANXA11, KANK3, ADTRP, FRMPD4, AMT, GDF15, GPR68, DNHD1, CCDC107, NISCH, SNRPGP15, MKNK2, ZNG1A, VASP, CASD1, AARSD1, DAG1, MED23,
KIRREL2, EPHA2, CERK, NUDT18, ERFE, UBL4A, DRAP1, UNC5C, TUBB4A, PAN2, KIF1C, IL4R, DAPK3, INF2, CLK4, LMNB2, CD99L2, NUPR1, SLC25A39, PILRB, EBP, GAS2L1, SEC61B, FOXG1, DRC2,
AP5B1, NUDT8, ZBTB7B, DERPC, CFAP44, ELOB, NR2F6, CD276, FKRP, GDPD5, SURF4, AMY1A, MSH5, PTPRN2, CTXN1, TBC1D32, ATP1B1, MAGEC2, MYL9, RNF213, CTDSP1, EPHA3, CFAP100, YIF1B, PIK3C2A,
ATP2A1, FOSL1, ZFTA, CD53, STK36, RANGAP1, TUBB6, CGB7, SEC61A2, CEP290, CALM3, IFFO2, IFIH1, ID1, FBXW5, TAS2R20, TTYH3, TRMT13, TTLL3, FOXK2, ZNF585A, CLIC1, FLOT2, TMX4, EIF3CL,
TSPAN4, EMP3, LRRC39, GUK1, BRWD1, CCDC14, RAP2B, TMUB1, BOK, FADS2, CDK5RAP3, PDGFB, PRDM15, CD320, HS3ST3B1, CENATAC, TMEM106C, ZMYM1, SAMD1, LOXL1, AGAP2, MTERF2, DPF1, EIF5A, PGAP3,
NACC1, DVL1, RRM2, MAF1, CRELD2, KRTCAP2, SLC66A2, PSMA7, PLEKHF1, TCERG1, THEM6, PROM1, SMOX, IP6K1, COMMD4, ADAMTS10, MMP14, RAET1G, OBSL1, PDLIM2, RHOB, PSENEN, MICA, SRF, DNAH1,
CREB3, P3H4, AOX1, ACTN4, RTP4, ZNF865, MFHAS1, ZNF787, SDC3, MDN1, MAP7D1, FLOT1, TLE5, TRPM2, NAA38, ESRP2, ZNF358, TMED9, KRT80, TWIST1, NF2, MRPS11, TRIM29, SNRPG, CDH1,
SPC25, LRATD1, MAP10, MSX1, MZT2A, DUSP1, CLDN20, PLBD1, SLC15A2, SELENOS, MICB, AMY1C, MDM4, TRIM26, KAZALD1, LRRC37A, H1-0, ADGRL2, POP7, HOMER3, XPO4, HMBOX1, TPTE, TTN, ARGLU1,
GDAP1L1, CDC42EP4, PEDS1-UBE2V1, RBM6, PHLDA3, GPR108, RPL30, IL11RA, PPM1F, MBD3, UBXN6, S100A2, CATSPER2, GFUS, TAF1L, CACFD1, AJM1, ADRM1, SNX11, CIB2, WBP1L, RPS23, LGALS1, SDC1, NACAD,
TEDC2, PLEKHO2, C1QTNF2, POLR2J, TFPT, ALDH16A1, ELK4, SDF2L1, PAXBP1, MLST8, TEX19, SHB, HINT1, S100A13, CREBZF, CRIM1, PPCDC, LRRC37A3, GAA, PMVK, SPRY4, SNX21, KCTD2, EVI5L, RIC8A,
FAM216B, PTCD2, IRAK1, MMP11, ANKRD10, TPGS1, NGF, ANKRD23, ZNF880, PLAGL1, ADCY1, DTYMK, TMEM117, CHTF8, POFUT3, PVR, ZBTB22, MAD1L1, VPS13A, BCL2A1, RAB5C, RIOK1, TLNRD1, RPH3AL, PLAT,
BCLAF3, DNAH17, TMEM108, RPL18A, NDNF, AKR7A2, MFAP2, MAD2L2, ENSA, ARNT2, SLC3A2, TAF1D, CGB2, KXD1, UQCRB, ZNF672, ATP6V1C2, TRAPPC11, BCAT1, MZF1, SLC4A2, NOSIP, CCNL1, SH3GL1, PRRT2,
TUBE1, MAFB, FAM171A2, CENPX, CCNL2, MMP13, ECT2L, DAB2IP, TMED3, TSSC4, HEATR5B, KLF12, UBE2M, NQO1, ATP5F1EP2, PEDS1, SIGLEC15, STARD9, NAALAD2, TAC4, PTBP2, ELANE, MYDGF, ZNF583, THAP7,
FRG2B, GPR135, RPS19BP1, WDPCP, FKTN, MAP3K3, FPR2, KANTR, IDO1, SESN2, UQCRC1, RNF152, KLHDC1, MPG, POLR2J3, LPCAT2, FAU, GREB1, TNNT1, LMNA, HEBP2, TBCE, WDR90, ERBB4, CCDC142,
CEP95, AEN, LYSMD2, B4GALT2, ATP5F1E, SH3RF2, SIGMAR1, NSMCE2, TRIML2, GPANK1, SEPTIN9, AMY2B, LPCAT1, OAZ2, INMT, FAM174C, ELFN1, SDF4, FOXC1, G0S2, ARMH4, LHB, BATF3, TTC14, IGFBP6,
CNN2, GNB2, HYAL3, AKR7L, PEX1, ATM, FAM156A, GET3, VASH1, SNAPC2, MYO7A, MRPL57, MEPCE, GADD45B, EFS, MRAP, SOCS3, ZNF397, ICMT, FSTL3, RPL27, CCDC9, SLITRK2, TUBG1, TIMM13,
VNN1, GMPPB, RPS6KB2, NUDT10, GFI1, ITPK1, NEU1, ZNF511, H2AX, PCDH9, RPS2, ITGA2B, PHPT1, CHST2, VWA8, TADA2B, LDLR, RPL13A, CCND3, ST3GAL6, GIPC1, NHERF1, ZDHHC5, PALS2, MAPK10,
ZCCHC24, PTMS, PRKAA2, CTBP1, SHISAL2A, ATP6V0B, CDR2L, POC1A, IGFN1, SREK1, GSTP1, MRPL54, GFER, ARC, MYO1H, MYL6, CSGALNACT2, PUM3, TUSC1, CNP, CDK2AP2, NCLN, MYO15B, DPP7, MARCHF1,
S100PBP, RPS9, FIBP, NRK, RAET1L, DLC1, NCS1, MIDN, SLC39A7, SLC18B1, BCAM, NOTUM, PIM3, FSD1, RFXANK, PRKACA, NCAPH2, NDUFB7, F8A1, NFKBIL1, AUP1, CFAP65, SNX8, TNS1, TAS2R31,
DYSF, CNN3, UROD, ALKBH7, ZFYVE16, SLC10A3, CCDC97, LENG9, RPS27, CGB8, MLLT10, AMY1B, ZNF334, PMF1, SPHK1, MOB1B, ZNF319, GALR2, NR2F1, IRX3, PPP1R26, EMC9, DGCR6L, PWP2, NPPA,
DGCR2, SIPA1, FKBP8, RXRA, PREB, DMTF1, RGS14, MORN2, ATP5MF, MRPS28, FHAD1, SMARCE1, UHRF2, DNM1L, RPS11, SELENOW, PTGES3L-AARSD1, CDK16, NUP210L, DDX39B, MYO1E, EZH1, SYT11, TOR2A, SPECC1L
